Organism: Homo sapiens
Source: Enrichr library Orphanet Augmented 2021
Set type: genes associated with a disease
Resource: http://www.orphadata.org/

Genes (103):
LDB2 PABPC5 TMEM47 IGFBP5 CRABP1 GJA1 NES LINGO1 COL11A1 SLIT2 NOTCH3 PCDH17 ADGRL2 FXYD6 STOX2 PCDHB4 EFNB3 MEIS3 CTNND2 PRTG TMEM200C PDZRN3 GFPT2 GLI3 FIGN
CHST8 NEFM PCDHA11 PCDHB15 PCDHB3 RUNX1T1 PCDH19 CPE TRIL PCDHB5 SOX3 ARNT2 SALL4 CDO1 KCNT2 ZDHHC22 BRINP1 ID4 C14orf132 PCDHA2 LGI2 COL26A1 NLGN4X FARP1 PTN
CACHD1 GAP43 ITSN1 SFRP2 SEMA5B SH3PXD2B TENM3 PLPPR4 SALL1 GPRC5B NUAK1 FGFR1 TCEAL7 MAPK4 SIPA1L2 EPHA7 PCDHA3 TAFA5 WASF3 PLPPR5 IGDCC3 VAT1L CCKBR SYNDIG1 UNC5D
CHN1 ATP9A SYT6 HTRA1 MARK1 LRFN5 SPSB4 DCLK1 ZNF532 MAFB ADAMTS19 OLFM1 PBX1 ZNF423 MMP16 BEX3 DPYSL3 MPDZ MAGEL2 PCDHA6 DOCK1 EFS MSI1 RIMS4 STMN2
NKAIN1 CRMP1 SDC2

Set: Duane retraction syndrome ORPHA:233
